PYM1 (Homo sapiens): relations recorded in MSigDB transcription factor motif sets

PYM1 has its expression controlled by CEBPG; ELK1; ETS1; ETS2; ETV7; FOXA1; FOXO4; GABPA; GABPB1; GABPB2; GATA4; HNF1A; IRF1; IRF8; KAT2B; LEF1; MAZ; NKX2-1; RUNX1; SOX9; SP1; STAT1; STAT2; TCF3; YY1.
PYM1 has its expression controlled by ZEB1; ZNF384.